Gene set: Cortical blindness
Species: Homo sapiens
Database: Enrichr library Jensen DISEASES
Set type: genes associated with a disease
Resource: http://diseases.jensenlab.org/

Genes (13):
IFT140 HNMT IFNA10 TIMM13 TIMM8A GCNT2 MON2 VPS18 PYCR2 DOCK7 POLG KANTR ISL2
